Gene list: KLF4 (human)
Species: Homo sapiens
Database: Enrichr library TRANSFAC and JASPAR PWMs
Set type: genes with a predicted binding motif of a transcription factor near the promoter
Resource: http://jaspar.genereg.net/html/DOWNLOAD/

Genes (1484):
SEPTIN5, SEPTIN9, A1BG, AAMDC, ABCA2, ABCC6, ABCF3, ABCG1, ABHD11, ABLIM2, ABR, ABTB1, ACADVL, ACAP1, ACBD4, ACHE, ACKR1, ACKR3, ACOT11, ACP5, ACSS2, ACTB, ACTG1, ACTN1, ACTN3,
ACTRT2, ACVRL1, ADAMTS2, ADAMTS4, ADAMTSL5, ADCY2, ADGRA1, ADGRB1, ADGRG5, ADM5, ADORA1, ADORA2A, ADORA2B, ADPRHL1, ADRB1, ADSS1, AGPAT2, AGPAT3, AHNAK2, AK8, AKR1E2, AKT1S1, ALDH3B1, ALG12, ALKBH6,
ALOX15, ALPG, ALPI, ALPP, ALS2CL, ALX1, AMDHD2, AMH, AMN, AMZ1, ANAPC2, ANKIB1, ANO9, AP3S1, AP5B1, APCDD1L, APOBEC3A, APOC2, ARAP1, ARF1, ARFGAP2, ARHGAP27, ARHGAP40, ARHGDIG, ARHGEF2,
ARHGEF25, ARL6IP4, ARRB1, ARRB2, ARRDC1, ASB10, ASB2, ASCL2, ASGR2, ASIC2, ASIC4, ASMTL, ASPG, ASPHD1, ASPHD2, ASTN2, ATAD3B, ATG12, ATP1A3, ATP2A1, ATP2A3, ATP2B2, ATP2B4, ATP8B3, ATPAF2,
ATXN7, ATXN7L1, ATXN7L3, AVPR2, AXIN1, AZU1, B3GAT1, B3GNT2, B3GNT8, B4GALNT4, B4GALT2, B9D1, BACC1, BAGE, BAGE2, BAGE3, BAGE4, BAGE5, BAHD1, BAIAP2L2, BARD1, BBS2, BCAR1, BCL3, BCL6B,
BCOR, BEGAIN, BET1L, BHLHA15, BHLHE23, BHLHE40, BICDL2, BIRC5, BIRC7, BLOC1S2, BLVRB, BRD3, BRF1, BRI3, BSG, C11orf21, C11orf68, C14orf180, C17orf107, C1orf210, C1orf94, C1QC, C1QTNF5, C1QTNF8, C1QTNF9,
C20orf203, C3orf70, C5orf47, C6orf62, CA10, CA4, CA7, CABLES2, CACNA1B, CACNA1H, CADM3, CADM4, CALCR, CALM1, CALML4, CALY, CAMK2B, CAPN1, CAPN5, CARD11, CARD14, CARD19, CARS2, CASP7, CATSPER2,
CBARP, CBFA2T3, CCDC154, CCDC183, CCDC185, CCDC28B, CCDC42, CCDC57, CCK, CCND1, CCND2, CCNE1, CCNF, CCNQ, CD248, CD300A, CD300C, CD55, CD7, CD80, CDA, CDC25B, CDC37, CDH15, CDHR5,
CDKN2A, CDSN, CEACAM8, CEBPB, CEL, CEMIP2, CEND1, CEP170B, CEP72, CERS2, CERS4, CFAP46, CFAP97D1, CGB1, CGREF1, CHAD, CHD3, CHD4, CHD5, CHMP2A, CHRM1, CHRNA3, CHRND, CHST1, CIC,
CIMAP1C, CIRBP, CISD1, CISD3, CLBA1, CLCF1, CLCNKA, CLCNKB, CLDN14, CLDN15, CLDN4, CLDN5, CLDN7, CLDN9, CLEC18A, CLEC18B, CLIC1, CLIC3, CLSTN3, CMIP, CMKLR1, CMTM3, CNFN, CNIH2, COL16A1,
COL18A1, COL1A1, COL20A1, COL5A3, COL7A1, COL9A3, COPS9, CORO2B, CORO6, COXFA4L2, CPAMD8, CPLX1, CPN2, CPNE6, CPSF4L, CPT1C, CRABP2, CRACR2B, CREM, CRIP1, CRIP2, CRLF1, CRYAA, CRYAB, CRYBG2,
CSAG1, CSMD2, CST1, CST3, CST5, CSTB, CTAG2, CTCFL, CTDSPL, CTPS2, CTRB1, CTSH, CUEDC1, CUX1, CUZD1, CXCL12, CXCR4, CYB561, CYB5D1, CYB5R3, CYBA, CYP2F1, DAB2IP, DAZL, DBH,
DBN1, DBNDD1, DBP, DCAF12L2, DCTN5, DDX51, DEGS2, DENND1A, DENND2C, DEPP1, DGKD, DGKZ, DHRS3, DHRSX, DHX57, DHX58, DIRAS1, DISP3, DKK3, DLG4, DLGAP4, DLK1, DMKN, DMPK, DMTN,
DNAJB1, DNAJB5, DNAJB8, DNAJC14, DNASE1L2, DNLZ, DNMT3A, DNMT3L, DOC2A, DOCK11, DPF1, DPP6, DPP7, DPYSL4, DQX1, DRAM1, DRAP1, DTX1, DUOX1, DUOX2, DUSP5, DUSP8, DUX4, DUX4L2, DUX4L3,
DUX4L4, DUX4L5, DUX4L6, DUX4L7, DUX4L8, E2F4, EBF1, ECE2, EEF1A2, EEF1E1, EFNA1, EGFL7, EGFL8, EGR3, EHMT1, EIF3K, EIF4B, EIF4G1, ELMO3, EN1, EN2, ENDOV, ENG, ENO2, ENO3,
ENPP7, EOLA1, EPB41L2, EPHB2, EPHX1, EPO, EPPK1, EPS8L2, EPX, ESPN, ESPNL, ETFB, EVPL, EVPLL, EXD3, EXOC3L1, EXOC3L4, EXOC7, F8A1, FAAP20, FAM107A, FAM110A, FAM110B, FAM135A, FAM149A,
FAM151A, FAM222A, FAM25C, FAM25G, FAM3A, FAM78A, FAM86B1, FAM89A, FAM9A, FAM9B, FASN, FBLIM1, FBRS, FBXL16, FBXL6, FBXL8, FBXO24, FBXO6, FCGBP, FCHO1, FERMT3, FFAR1, FGF3, FGF4, FGFR4,
FGR, FHL1, FICD, FIZ1, FLNA, FLOT1, FLRT1, FNDC11, FOXF2, FOXG1, FOXL1, FOXO1, FRMD1, FST, FSTL3, FUT3, FUT7, FXYD1, FXYD3, FXYD5, GAB4, GABBR1, GABRB3, GADD45G, GALK1,
GANAB, GAS6, GATA1, GATA5, GATAD2A, GATD1, GBGT1, GBP5, GBX2, GCGR, GDPD3, GFAP, GFRA3, GGN, GGT5, GH2, GHRL, GHSR, GINS3, GIPR, GIT1, GJB3, GJB6, GJC2, GLI1,
GLI3, GLP1R, GLRX3, GMEB2, GMNN, GMPPA, GNAI2, GNG13, GP1BB, GP9, GPC1, GPIHBP1, GPR132, GPR146, GPR17, GPR173, GPR3, GPR35, GPRC5A, GPRC5C, GPS1, GPT, GRB7, GRHL3, GRIN1,
GRIN2B, GRIN2D, GRM2, GRTP1, GSDMD, GSE1, GUCA1A, GUCA2A, H1-10, HABP4, HAUS8, HBA1, HBA2, HCN2, HDAC4, HDDC3, HEBP2, HECW2, HES1, HES2, HES4, HES6, HGC6.3, HHATL, HHIPL1,
HIF3A, HMGA1, HNF4A, HOMER3, HOXB1, HOXB3, HOXB7, HOXB8, HOXC9, HOXD3, HOXD4, HPCA, HPCAL4, HR, HRH1, HRH3, HS3ST2, HSBP1L1, HSD11B2, HSD3B7, HSF1, HSPA12A, HSPB2, HSPB7, HSPB9,
HTT, HVCN1, HYOU1, IBA57, ICAM5, ICOSLG, IFI30, IFT25, IGF2, IGF2BP1, IGF2BP2, IGFALS, IGFBP3, IGFBP6, IGSF21, IGSF22, IGSF8, IKZF1, IL17B, IL17C, IL17RB, IL17RC, IL17REL, IL40, IL4I1,
ILRUN, INCA1, INF2, INHBB, INPP4B, INPP5D, INS, INS-IGF2, INTS9, IP6K3, IRF5, IRF7, IRX2, ISLR, ISLR2, ITGA11, ITGB2, ITGB4, ITGB8, ITIH5, ITPR3, ITPRIPL1, IZUMO4, JADE2, JAG2,
JMJD7, JMJD7-PLA2G4B, JMJD8, JOSD2, JUND, KAT6B, KCND1, KCND3, KCNE1, KCNH2, KCNH7, KCNIP3, KCNJ14, KCNJ5, KCNK7, KCNMB3, KCNN1, KCNN4, KCNQ1, KCNQ4, KCNQ5, KCNS2, KCNT1, KCP, KCTD11,
KDELR1, KDM4E, KHSRP, KIAA0319L, KIAA0930, KIF3C, KISS1, KLF12, KLHL10, KLHL17, KLHL26, KLK11, KLK13, KNDC1, KRI1, KRIT1, KRT14, KRT17, KRT19, KRT80, KRT83, KRT85, KRTAP5-10, LAG3, LAMA5,
LAT, LAT2, LBX2, LCK, LCN10, LCN12, LCN15, LCN8, LCNL1, LCTL, LDB3, LDLRAD4, LELP1, LFNG, LGALS1, LGALS7, LGALS7B, LHX3, LIG1, LIG4, LIMS2, LIN7C, LINC00482, LINC02875, LINC02897,
LINC02908, LINGO3, LINGO4, LLGL2, LMNA, LMTK1, LOC100287428, LOC100288797, LOC100533997, LOC390940, LOC402778, LOC441869, LOC643596, LOC645781, LOC647310, LOC728392, LONRF1, LOXL4, LPCAT1, LPXN, LRFN4, LRRC26, LRRC27, LRRC37B, LRRC42,
LRRN2, LRSAM1, LSP1, LSS, LST1, LTC4S, LY6D, LY6E, LYL1, LYPD2, LYPD5, LYRM1, MAB21L4, MADCAM1, MAFB, MAFF, MAFG, MAG, MAGEA1, MAGEA10, MAGEA4, MAGEA5P, MAMSTR, MAPK12, MAPK15,
MAPK9, MAPRE2, MARCKSL1, MARVELD3, MATK, MB, MBLAC1, MBOAT7, MBP, MC5R, MCRIP1, MEAK7, MEFV, MEGF6, MEIS3, MEPCE, METRNL, MFRP, MGAT1, MGAT4B, MICALL1, MICOS13, MIDN, MIF4GD, MINAR1,
MIOX, MIR1-1HG, MIR9-1HG, MLLT11, MMD2, MMEL1, MMGT1, MMRN2, MNMIP1, MOB3C, MOCOS, MOGAT3, MPC2, MPG, MPND, MRC2, MRGPRF, MRNIP, MROH5, MROH6, MRPL23, MRPL24, MRPL41, MSI1, MSI2,
MSLN, MSRB1, MT1G, MT1H, MTG1, MTHFR, MTSS2, MUC6, MX1, MXI1, MXRA8, MYADM, MYBPC2, MYBPH, MYEOV, MYH6, MYL3, MYL9, MYO1C, MYOZ3, NAA80, NAALADL1, NANOG, NAP1L5, NAPRT,
NAT16, NBL1, NCAPH2, NCCRP1, NDRG2, NDRG4, NDUFS2, NDUFS6, NECAB2, NECTIN1, NEIL2, NEK6, NELFB, NELFCD, NETO1, NEU4, NEURL2, NFAM1, NFIB, NFIC, NFU1, NFX1, NGEF, NGFR, NHERF2,
NHLRC4, NHSL3, NIBAN2, NICOL1, NISCH, NKD2, NKX2-2, NKX2-8, NLGN2, NLK, NLRC3, NLRC5, NLRX1, NME3, NOC2L, NOG, NOL3, NOL4, NOTCH3, NOTUM, NOX5, NPDC1, NPEPL1, NPM1, NR1D1,
NR1D2, NR2F6, NR3C2, NR4A1, NR4A2, NRGN, NRP1, NRXN2, NSD1, NSFL1C, NTN3, NTNG2, NTRK3, NTSR1, NUDT16L1, NUDT18, NUP210, NXPH3, NXPH4, OBSCN, OGFR, OLFM1, ONECUT1, OPRL1, OPTN,
ORAI3, ORC4, OSM, OTOP2, OTX2, P2RX1, P3H3, PABPC1L2A, PADI2, PADI3, PAIP2, PAOX, PAPLN, PAPSS1, PAQR4, PAQR5, PAQR6, PARP10, PARP16, PAX1, PBX2, PCBP4, PCGF3, PCID2, PCNA,
PCOLCE, PDCD1, PDCD5, PDE2A, PDE4A, PDE4C, PDE5A, PDE6B, PDE9A, PDGFB, PDGFRB, PDHB, PDIA2, PDLIM2, PDLIM7, PDZD7, PFN1, PGM2L1, PGM5, PHACTR3, PHF1, PHF7, PHLDA2, PHOX2A, PHPT1,
PHYHIP, PIGP, PILRB, PIM3, PIP5KL1, PISD, PITPNM1, PKN1, PKP3, PLA2G15, PLA2G3, PLAC4, PLCL2, PLD4, PLEC, PLEKHF1, PLEKHG4, PLEKHG4B, PLEKHG5, PLEKHM2, PLEKHN1, PLEKHO2, PLPP2, PLXNA4, PLXNB1,
PLXNB2, PLXND1, PMEPA1, PMM1, PMP22, PNCK, PNMA5, PNMT, PNPLA6, PNPLA7, POLD1, POLD4, POLE, POLR1G, POLR2L, POU3F2, POU4F2, POU5F1, PPARA, PPARG, PPDPF, PPP1R16A, PPP1R1B, PPP1R9B, PPP2R2A,
PPP2R2C, PPP3CA, PPP4R4, PPT2, PRDM12, PRDM7, PRDM8, PRF1, PRG3, PRICKLE3, PRKAG1, PRKAG2, PRKAG3, PRKAR1B, PRKD2, PRMT8, PROM2, PRPF40A, PRPF6, PRR15L, PRR22, PRR35, PRR5, PRR7, PRRT1,
PRRX2, PRSS22, PRSS33, PRSS36, PRSS56, PRTN3, PRX, PRXL2B, PSAPL1, PSD4, PSG8, PSG9, PSTPIP1, PTGDR2, PTGDS, PTGER1, PTGIR, PTGIS, PTK6, PTPA, PTPN7, PTPRE, PTPRT, PTRH1, PUS1,
PWWP2B, QTGAL, R3HDM4, RAB11FIP2, RAB26, RABEP1, RABEPK, RAC2, RAMP1, RAMP3, RANBP1, RAP2B, RAPGEF3, RARG, RASGRF1, RASGRP2, RASIP1, RASL10B, RASSF1, RASSF5, RASSF7, RBFOX1, RBM24, RBP5, RCC2,
RCCD1, RCOR2, RDH13, RELL2, REM2, RENBP, RESF1, RET, RFPL2, RFPL3, RGL3, RGS11, RGS12, RGS19, RGS9BP, RHBDF1, RHOBTB2, RHOF, RHOT2, RHOXF1, RIMS2, RING1, RMND5A, RNASE1, RNASEH1,
RNF112, RNF152, RNF166, RNF212, RNFT2, RNPS1, ROBO3, ROM1, RORC, RP2, RPL12, RPL28, RPL7A, RPL8, RPP21, RPS16, RPS6KA4, RPS6KL1, RPUSD1, RRAD, RRAGD, RRP9, RSF1, RSPH6A, RTBDN,
RTN4, RTN4R, RUMY2, RXRA, RXYLT1, S100A13, S100A16, S100A4, S100A5, S100B, S1PR5, SACK1C, SACK1E, SACK1H, SAMD10, SAMD11, SAP25, SART1, SATB2, SBNO2, SBSN, SCARF1, SCN4A, SCN5A, SCO2,
SCUBE2, SCYL1, SDR9C7, SEC14L4, SELENBP1, SELENON, SELENOT, SEMA4D, SEMA4G, SEMA5A, SERINC2, SERPINA1, SERPINE1, SERPINF2, SERPING1, SETD5, SEZ6L2, SF3A2, SF3B6, SFTPC, SFXN3, SGSH, SH2B2, SH2B3, SH2D4A,
SH2D4B, SH3BP1, SH3BP2, SHANK1, SHANK2, SHC1, SHISAL1, SHKBP1, SHROOM1, SIGIRR, SIGLEC12, SIGLEC7, SIGLEC8, SIGLEC9, SIN3A, SIPA1, SIRT7, SKIL, SLC12A4, SLC12A7, SLC12A8, SLC16A3, SLC16A5, SLC16A6, SLC17A7,
SLC17A9, SLC19A1, SLC1A2, SLC1A5, SLC1A7, SLC22A11, SLC25A22, SLC25A34, SLC25A45, SLC26A10P, SLC26A11, SLC27A1, SLC29A1, SLC29A4, SLC30A2, SLC34A3, SLC38A3, SLC39A14, SLC39A4, SLC39A5, SLC44A4, SLC45A4, SLC4A1, SLC4A2, SLC51A,
SLC5A5, SLC5A6, SLC66A1, SLC66A2, SLC67A1, SLC6A12, SLC6A18, SLC6A19, SLC6A4, SLC6A8, SLC75A1, SLC9A3, SLC9A5, SLCO2A1, SLIT1, SLURP1, SMARCD3, SMIM11, SMIM7, SNAI1, SNAP47, SNAPC2, SNX6, SNX8, SOD3,
SOHLH1, SORBS3, SOX10, SOX15, SOX7, SP1, SP5, SPA17, SPACA3, SPACA5B, SPACA9, SPAG7, SPAG9, SPATA32, SPATA8, SPG7, SPI1, SPIB, SPIRE2, SPMAP2, SPMIP6, SPN, SPNS2, SPON2, SPRED3,
SPRN, SPRY4, SPTBN4, SPTBN5, SQSTM1, SRCAP, SRD5A2, SRMS, SRPK3, SSBP2, SSBP4, SSC5D, SSH3, SSRP1, SSTR3, SSTR5, STAG2, STAG3, STAT5A, STH, STK32A, STMN3, STON1, STON1-GTF2A1L, STUB1,
STX1B, STX2, SULT2B1, SUSD2, SUSD3, SVIL, SVOPL, SYCE1, SYF2, SYNC, SYNGR1, SYNGR3, SYT15, SYT2, TAPBPL, TARS3, TBC1D29P, TBCC, TBKBP1, TBX3, TBX5, TBXA2R, TCAP, TCERG1L, TCIRG1,
TEDC1, TEKT4, TEKTIP1, TERT, TEX28, TFAP2A, TFEB, TFR2, TGFA, TGFB1, TGFBI, TGIF1, TGIF2, TGIF2-RAB5IF, TH, THBD, THOC6, THRA, TIMM13, TIMP1, TIMP2, TINAGL1, TIPE1, TKTL1, TLCD1,
TLR5, TM6SF2, TMEM102, TMEM132E-DT, TMEM141, TMEM143, TMEM175, TMEM176B, TMEM184A, TMEM250, TMEM53, TMEM59L, TMEM61, TMEM74B, TMEM86B, TMEM88, TMEM92, TMPRSS6, TMSB15A, TMSB4X, TMSB4XP8, TNFAIP2, TNFRSF14, TNFRSF18, TNFRSF4,
TNFRSF8, TNK2, TNNI3, TNNT3, TNS2, TNXB, TOR4A, TOX2, TP73, TPPP, TPRG1L, TPSAB1, TPSB2, TPSD1, TPSG1, TRAPPC5, TRIM6, TRIM6-TRIM34, TRIM67, TRIM7, TRMT10B, TRPT1, TRPV3, TSC2, TSEN34,
TSPAN1, TSPAN17, TSPAN32, TSPAN4, TSPOAP1, TSPY2, TSPY3, TSPYL2, TST, TTC7B, TTLL10, TUBB2B, TUBB3, TUBB4A, TUBGCP6, TXN2, TXNDC17, UBE2J2, UBE2M, UBE2Q2, UBTF, UBXN6, UCKL1, UCN2, UEVLD,
UHMK1, ULBP1, UNC13D, UNC45A, UNC5A, UPK2, UROC1, USH1G, USP6, UTP18, UTP4, VAMP2, VASP, VAX1, VGF, VPS26C, VSIG8, VSIR, VWA1, WDR25, WDR33, WDR59, WDR81, WDR90, WFDC5,
WHRN, WIZ, WNK4, WNT10B, WNT2, WNT2B, WNT7A, WRAP73, WWC1, WWP2, WWTR1, XAB2, XPO7, XRCC1, YIF1A, YIF1B, YJEFN3, YOD1, YWHAZ, ZAP70, ZBED1, ZBTB1, ZBTB16, ZBTB25, ZBTB7A,
ZBTB7B, ZBTB7C, ZBTB9, ZDHHC8, ZFP36, ZFP41, ZFP42, ZFYVE28, ZG16B, ZMIZ1, ZMIZ2, ZNF146, ZNF185, ZNF200, ZNF232, ZNF319, ZNF331, ZNF34, ZNF385A, ZNF467, ZNF503, ZNF524, ZNF554, ZNF558, ZNF670,
ZNF677, ZNF678, ZNF703, ZNF750, ZNF77, ZNF865, ZNF875, ZSCAN22, ZYX
